developing vasculature of female mesonephros
Mus musculus, Alliance of Genome Resources curated wild-type expression

Identifier: EMAPA:31538
Parent terms: part of mesonephros of female; part of developing vasculature of reproductive system
Aspect: anatomical structure

Genes expressed here (13):
- Cldn5 (claudin 5): (TS21, RNA in situ)
- Mmrn1 (multimerin 1): (TS21, RNA in situ)
- Igf1 (insulin-like growth factor 1): (TS21, RNA in situ)
- Gpr183 (G protein-coupled receptor 183): (TS21, RNA in situ)
- Fbn1 (fibrillin 1): (TS21, RNA in situ)
- Klhl4 (kelch-like 4): (TS21, RNA in situ)
- Kdr (kinase insert domain protein receptor): (TS20, knock-in reporter) PMID:20848132; (TS21, knock-in reporter) PMID:20848132
- Hbb-bh1 (hemoglobin Z, beta-like embryonic chain): (TS21, RNA in situ)
- Actc1 (actin, alpha, cardiac muscle 1): (TS21, RNA in situ)
- Cd34 (CD34 antigen): (TS21, RNA in situ)
- Kcnj8 (potassium inwardly-rectifying channel, subfamily J, member 8): (TS21, RNA in situ)
- Efna1 (ephrin A1): (TS21, RNA in situ)
- Tmem255a (transmembrane protein 255A): (TS21, RNA in situ)
